Gene list: EEF1A1
Species: Homo sapiens
Database: Harmonizome dataset Pathway Commons Protein-Protein Interactions
Description: eukaryotic translation elongation factor 1 alpha 1. This gene encodes an isoform of the alpha subunit of the elongation factor-1 complex, which is responsible for the enzymatic delivery of aminoacyl tRNAs to the ribosome. This isoform (alpha 1) is expressed in brain, placenta, lung, liver, kidney, and pancreas, and the other isoform (alpha 2) is expressed in brain, heart and skeletal muscle. This isoform is identified as an autoantigen in 66% of patients with Felty syndrome. This gene has been found to have multiple copies on many chromosomes, some of which, if not all, represent different pseudogenes. [provided by RefSeq, Jul 2008] (NCBI Entrez Gene Database, 1915)
Link: http://www.ncbi.nlm.nih.gov/gene/1915
Set type: interacting protein
Association: protein-protein associations from low-throughput or high-throughput protein-protein interaction data
Measurement: association by data aggregation

Genes (2273):
A2M, AAK1, AAMP, AARS1, ABAT, ABCC2, ABCF1, ABCF2, ABCF3, ABLIM1, ABLIM3, ABTB2, ACAA1, ACACA, ACACB, ACAD9, ACADM, ACADS, ACAT1, ACIN1, ACLY, ACO2, ACOT8, ACOX1, ACP1,
ACTA1, ACTA2, ACTB, ACTBL2, ACTC1, ACTG1, ACTG2, ACTL6A, ACTN1, ACTN4, ACTR1A, ACTR2, ACTR3, ADAR, ADGRF5, ADNP, ADRB2, AFDN, AFF4, AFG2A, AFG2B, AFG3L2, AGK, AGL, AGO1,
AGO2, AGO3, AGO4, AGPAT5, AHCTF1, AHCY, AHNAK, AHSA1, AICDA, AIFM1, AKAP1, AKAP11, AKAP7, AKAP8, AKAP9, ALB, ALDH1B1, ALDH2, ALDH3A2, ALDH6A1, ALDH9A1, ALDOA, ALDOC, ALPI, ALPL,
ALYREF, AMFR, AMPD1, ANAPC1, ANAPC2, ANAPC5, ANAPC7, ANGPT2, ANK2, ANKAR, ANKFY1, ANKRD18A, ANKRD24, ANLN, ANP32A, ANP32B, ANXA1, ANXA11, ANXA2, ANXA4, ANXA6, ANXA7, AP1B1, AP2A1, AP2A2,
AP2B1, AP2M1, AP2S1, AP3B1, AP3B2, AP3D1, APBB1IP, APC, APEX1, API5, APLP1, APOBEC3B, AQR, ARAP1, ARCN1, ARF1, ARF3, ARF4, ARF5, ARFGEF2, ARFIP1, ARG1, ARGLU1, ARHGAP1, ARHGAP17,
ARHGAP21, ARHGEF1, ARHGEF11, ARHGEF12, ARHGEF2, ARHGEF4, ARHGEF6, ARID1A, ARIH2, ARL1, ARMC10, ARPC1A, ARPC2, ARPC3, ARPC4, ARPC5, ARRB1, ARRB2, ASNS, ASPH, ATAD3A, ATAD3B, ATF7, ATG16L1, ATG3,
ATG4A, ATG4B, ATG7, ATIC, ATM, ATP12A, ATP1A1, ATP1A2, ATP1A3, ATP2A2, ATP5F1A, ATP5F1B, ATP5F1C, ATP5ME, ATP5MF, ATP5MG, ATP5PO, ATP6V1G2, ATR, ATRX, ATXN10, ATXN2L, AURKA, AURKB, AXIN1,
AZGP1, BABAM1, BAG2, BAG4, BASP1, BAZ1A, BBS1, BBS2, BBS4, BCAR1, BCAR3, BCAS2, BCKDHA, BCL2L2-PABPN1, BCL7C, BCLAF1, BEND4, BEND5, BID, BLM, BOLA2, BPNT1, BRD2, BRD4, BRD7,
BRD8, BRIX1, BRMS1, BSN, BTAF1, BTBD2, BUB1, BUB1B, BUB3, BZW1, BZW2, C10orf90, C18orf32, C1QBP, C8orf33, CAB39, CACYBP, CAD, CALB1, CALCOCO2, CALM1, CALML5, CALR, CALU, CAMK2D,
CAND1, CANX, CAPG, CAPN1, CAPNS1, CAPZA1, CAPZB, CARD10, CARM1, CARS2, CASP2, CAT, CAV1, CBL, CBLB, CBR1, CBR3, CBS, CBX3, CBX5, CCAR1, CCDC9, CCL18, CCM2L, CCNB1,
CCNC, CCNT1, CCT2, CCT3, CCT4, CCT5, CCT6A, CCT7, CCT8, CD59, CD81, CDC16, CDC20, CDC23, CDC25A, CDC27, CDC37, CDC42, CDC5L, CDC73, CDCA4, CDCP1, CDIPT, CDK1, CDK12,
CDK13, CDK19, CDK2, CDK3, CDK4, CDK5, CDK5RAP3, CDK7, CDK8, CDK9, CDKN1A, CDKN2AIP, CDKN2B, CDSN, CEBPZ, CENPE, CENPF, CEP250, CEP290, CEP55, CFL1, CFL2, CGGBP1, CHD1L, CHD3,
CHD4, CHD7, CHD8, CHD9, CHEK1, CHERP, CHTOP, CHUK, CIRBP, CIZ1, CKAP4, CKAP5, CKB, CKM, CKMT1A, CKS2, CLASP1, CLEC4M, CLIC1, CLINT1, CLNS1A, CLP1, CLPB, CLPX, CLTA,
CLTB, CLTC, CLTCL1, CMBL, CMSS1, CNDP2, CNN3, CNOT1, CNOT10, CNOT12, CNOT3, CNTNAP2, COA6, COPA, COPB1, COPB2, COPG1, COPG2, COPS3, COPS5, COPS6, CORO1B, CORO1C, COX17, COXFA4,
CPAP, CPLX1, CPNE1, CPNE3, CPOX, CPS1, CPSF1, CPSF2, CPSF3, CPSF4, CPSF6, CPSF7, CPT1A, CRADD, CRCT1, CRISPLD2, CRK, CRKL, CS, CSE1L, CSK, CSN2, CSNK1A1L, CSNK2A1, CSNK2A2,
CSRP2, CSTA, CSTB, CSTF3, CTBP1, CTBP2, CTNNA1, CTNNB1, CTNND1, CTPS1, CTSA, CTSD, CTTN, CUL1, CUL2, CUL3, CUL4A, CUL4B, CUL5, CUL9, CWC15, CYB5R4, CYP2C8, CYP4Z2P, DAGLB,
DAP3, DAPK3, DARS1, DARS2, DAZAP1, DBN1, DBT, DCD, DCPH1, DCTN1, DCTN2, DCUN1D1, DDAH1, DDB1, DDOST, DDX1, DDX17, DDX18, DDX19A, DDX19B, DDX20, DDX21, DDX23, DDX24, DDX27,
DDX31, DDX39A, DDX39B, DDX3X, DDX3Y, DDX4, DDX41, DDX42, DDX46, DDX47, DDX5, DDX50, DDX52, DDX6, DENND3, DEPDC7, DGAT2L7P, DGKE, DGKZ, DHCR7, DHX15, DHX29, DHX30, DHX33, DHX36,
DHX57, DHX8, DHX9, DIABLO, DIAPH1, DIAPH3, DICER1, DIDO1, DIMT1, DKC1, DLAT, DLD, DLEU1, DLG4, DLG5, DLST, DLX4, DMAP1, DNAAF4, DNAJA1, DNAJA2, DNAJA3, DNAJB1, DNAJB11, DNAJB12,
DNAJC10, DNAJC13, DNAJC7, DNALI1, DNM1, DNM1L, DNM2, DOCK1, DOCK2, DOCK5, DOCK7, DOCK8, DOK1, DOK7, DPF2, DPYSL2, DRC4, DRG1, DSC2, DSG1, DSG4, DSP, DST, DTD1, DTYMK,
DUSP7, DUT, DYNC1H1, DYNC1LI1, DYNC1LI2, DYNC2H1, DYNLL1, DYSF, E2F3, EBNA1BP2, ECH1, ECPAS, ECT2, EDC4, EEF1A1P5, EEF1A2, EEF1B2, EEF1D, EEF1G, EEF2, EEFSEC, EFNB1, EFTUD2, EGFR, EHD1,
EHD4, EHMT1, EIF2A, EIF2AK2, EIF2AK4, EIF2B1, EIF2B2, EIF2B3, EIF2B4, EIF2B5, EIF2D, EIF2S1, EIF2S2, EIF2S3, EIF3B, EIF3E, EIF3F, EIF3G, EIF3H, EIF3I, EIF3L, EIF4A1, EIF4A2, EIF4A3, EIF4B,
EIF4G2, EIF4G3, EIF5A, EIF5A2, EIF5AL1, EIF5B, EIF6, EIPR1, ELAVL1, ELF2, ELL2, ELP1, EMD, EMG1, ENAH, ENO1, ENO2, ENO3, ENOX2, ENY2, EP300, EPB41L3, EPDR1, EPHA2, EPHB4,
EPPK1, EPRS1, EPS8L2, ERAL1, ERBB2, ERC2, ERCC1, ERCC4, ERCC6L, ERH, ESYT1, ETF1, ETFA, ETV6, EWSR1, EXOC1, EXOC2, EXOC3, EXOC4, EXOC5, EXOC7, EXOSC1, EXOSC10, EXOSC2, EXOSC3,
EXOSC4, EXOSC6, EXOSC9, EZR, F7, F8, FAAH, FAF1, FAHD1, FAM234A, FAM91A1, FANCD2, FANCI, FAR1, FAS, FASN, FASTKD4, FAU, FBL, FBXL13, FBXO2, FBXO6, FECH, FEN1, FERMT1,
FERMT2, FH, FHL2, FHOD1, FIP1L1, FIS1, FKBP1A, FLCN, FLG, FLG2, FLII, FLNA, FLNB, FLNC, FLOT2, FMR1, FN1, FNIP1, FOLH1, FOXK1, FOXK2, FSCN1, FTO, FTSJ3, FUBP1,
FUS, FXR1, FXR2, FYCO1, FYTTD1, G3BP1, G3BP2, G6PD, GABARAP, GABARAPL1, GABARAPL2, GADD45A, GADD45G, GALK1, GANAB, GAPDH, GAPDHS, GAR1, GARS1, GART, GATAD2A, GATAD2B, GCN1, GDI1, GDI2,
GEMIN2, GEMIN4, GEMIN6, GFAP, GFM1, GGH, GLA, GLO1, GLUD2, GM2A, GMDS, GMFB, GMPPA, GMPS, GNA14, GNAI1, GNAS, GNB1, GNB2, GNB3, GNB4, GNL3, GOLGA2, GOLGA4, GOLGB1,
GORASP2, GOT1, GPAM, GPC4, GPC6, GPD2, GPI, GPN3, GPS2, GRB10, GRB2, GRK5, GRPEL1, GRSF1, GRWD1, GSDME, GSK3B, GSN, GSPT1, GSTM1, GSTM3, GSTP1, GTF2I, GTF3C1, GTF3C2,
GTF3C3, GTF3C4, GTF3C5, GTPBP1, GTPBP2, GTPBP4, GUCY2F, GUK1, GULP1, GUSBP1, GYG1, GYS1, H1-0, H1-1, H1-10, H1-2, H1-3, H1-4, H1-6, H2AC12, H2AC13, H2AC14, H2AC19, H2AC20, H2AC21,
H2AC25, H2AC4, H2AC6, H2AC7, H2AJ, H2AX, H2AZ2, H2BC11, H2BC12, H2BC12L, H2BC13, H2BC14, H2BC15, H2BC17, H2BC18, H2BC21, H2BC26, H2BC3, H2BC5, H2BC7, H2BC9, H3-3A, H3-4, H3-5, H3C15,
H3C2, H4C6, HACD3, HADHA, HADHB, HARS1, HAT1, HAUS7, HAX1, HBA2, HBD, HBS1L, HCFC1, HCFC2, HDAC1, HDAC2, HDAC6, HDHD5, HDLBP, HEBP2, HELLS, HERC2, HERC5, HIC2, HIP1R,
HIRA, HIRIP3, HLA-B, HLTF, HMGCS2, HNRNPA0, HNRNPA1, HNRNPA2B1, HNRNPA3, HNRNPAB, HNRNPC, HNRNPCL1, HNRNPD, HNRNPDL, HNRNPF, HNRNPH1, HNRNPH2, HNRNPH3, HNRNPK, HNRNPL, HNRNPM, HNRNPR, HNRNPU, HNRNPUL1, HNRNPUL2,
HP1BP3, HPRT1, HRNR, HSD17B10, HSD17B4, HSDL2, HSF1, HSP90AA1, HSP90AA2P, HSP90AB1, HSP90AB2P, HSP90B1, HSPA12A, HSPA1B, HSPA1L, HSPA2, HSPA4, HSPA4L, HSPA5, HSPA6, HSPA7, HSPA8, HSPA9, HSPB1, HSPD1,
HSPE1, HSPH1, HTATSF1, HTR7, HTRA1, HTRA2, HUWE1, HYOU1, IARS1, IDH1, IDH2, IFT54, IGF2BP1, IGF2BP2, IGF2BP3, IGHG1, IGHG2, IGHM, IGKV1-5, IK, IKBKG, ILF2, ILF3, ILK, IMMT,
IMPA1, IMPDH2, INPP4B, INPP5D, INPPL1, INTS1, INTS12, INTS13, INTS3, INTS5, INTS6, INTS8, IPO4, IPO5, IPO7, IPO8, IPO9, IQCB1, IQGAP1, IQGAP2, IQGAP3, IQSEC1, IRAG1, IRAK2, IRF2BP1,
IRF3, IRGQ, IRS4, ITGA11, ITGA4, ITGB1, ITGB1BP1, ITPK1, ITPR3, ITSN1, JAK1, JDP2, JUN, JUNB, JUND, JUP, KANSL1, KANSL3, KARS1, KAT2A, KBTBD3, KBTBD6, KCNE3, KCNH2, KCTD9,
KDM1A, KEAP1, KHDRBS1, KHSRP, KIF11, KIF1B, KIF21A, KIF27, KIF2C, KIF4A, KIF5B, KIFBP, KIFC1, KLHL12, KLHL7, KMT2D, KMT5C, KNDC1, KNL1, KPNA1, KPNA2, KPNA5, KPNA6, KPNB1, KRAS,
KRR1, KRT1, KRT10, KRT13, KRT14, KRT16, KRT17, KRT18, KRT19, KRT2, KRT24, KRT27, KRT3, KRT31, KRT32, KRT33B, KRT35, KRT4, KRT5, KRT6A, KRT6B, KRT6C, KRT7, KRT71, KRT75,
KRT76, KRT77, KRT78, KRT8, KRT80, KRT81, KRT82, KRT85, KRT9, KTI12, KYAT3, KYNU, L3MBTL3, LAMA4, LAMTOR1, LAMTOR5, LANCL1, LARP1, LAS1L, LBR, LDHA, LDHAL6A, LDHB, LDLRAP1, LENG9,
LEO1, LETM2, LGALS3BP, LGALS7B, LGMN, LGR4, LIG4, LIMA1, LIMS1, LIN7A, LLGL1, LMNA, LMO7, LONP1, LOX, LPCAT2, LRP11, LRPPRC, LRRC1, LRRC15, LRRC4, LRRC40, LRRC47, LRRC59, LRRFIP2,
LRRK2, LRWD1, LSM12, LSM2, LSM3, LTN1, LTV1, LUC7L2, LUC7L3, LUZP1, LYAR, MACC1, MACF1, MAD1L1, MAD2L1BP, MAG, MAGED2, MAGEE2, MAGOH, MAN1B1, MAP1A, MAP1B, MAP1LC3A, MAP1LC3B, MAP1S,
MAP2K2, MAP2K3, MAP2K4, MAP2K7, MAP3K1, MAP3K14, MAP3K7, MAP4, MAP7, MAP7D1, MAPK1, MAPK13, MAPK14, MAPRE1, MAPRE2, MARCKS, MARK2, MARS1, MAT2A, MATR3, MBD3, MCCC1, MCCC2, MCF2L, MCM2,
MCM3, MCM4, MCM5, MCM6, MCM7, MDH1, MDH2, MDM2, MDN1, MED1, MED10, MED11, MED12, MED12L, MED13, MED13L, MED14, MED15, MED16, MED17, MED18, MED19, MED20, MED21, MED22,
MED23, MED24, MED25, MED26, MED27, MED28, MED29, MED30, MED31, MED4, MED6, MED7, MED8, MED9, MELK, METTL13, MFAP4, MGME1, MGMT, MID1, MIF, MKI67, MLH1, MLKL, MLLT3,
MME, MMP2, MNAT1, MOB1A, MOGS, MORF4L1, MORF4L2, MOV10, MPP2, MPRIP, MRE11, MRM1, MRPL12, MRPL14, MRPL16, MRPL42, MRPL44, MRPS11, MRPS14, MRPS15, MRPS16, MRPS22, MRPS23, MRPS25, MRPS27,
MRPS5, MRPS7, MSH2, MSH6, MSR1, MTA1, MTA2, MTA3, MTAP, MTDH, MTHFD1, MTHFD1L, MTPN, MTREX, MTRNR2L1, MVP, MYBBP1A, MYCBP, MYCBP2, MYH10, MYH13, MYH14, MYH7, MYH9, MYL12A,
MYL3, MYL6, MYL6B, MYLK2, MYO15B, MYO18A, MYO1A, MYO1B, MYO1C, MYO3B, MYO5A, MYO5C, MYO6, MYOC, MYOCD, MYSM1, NABP2, NACA, NACC1, NAE1, NAP1L1, NAP1L4, NASP, NAT10, NBN,
NBPF8, NBR1, NCAPD2, NCAPG, NCAPH, NCBP1, NCOA5, NCOA7, NCOR1, NCOR2, NDC80, NDUFA10, NDUFA9, NDUFB4, NDUFS1, NEDD4, NEDD8, NEFH, NEFM, NEK1, NEK9, NELFB, NELFCD, NELL1, NEU1,
NEXN, NF1, NFIC, NFKB1, NFKB2, NHERF1, NIBAN2, NIF3L1, NIP7, NIPBL, NIPSNAP1, NIPSNAP2, NISCH, NKRF, NME1, NME2, NME4, NNT, NOC2L, NOC3L, NOC4L, NOL8, NOLC1, NOM1, NONO,
NOP10, NOP2, NOP56, NOP58, NOTCH3, NPEPPS, NPLOC4, NPM1, NR2C2, NR2F2, NR2F6, NR4A1, NRAS, NREP, NRF1, NRG1, NSDHL, NSF, NSMAF, NSUN2, NSUN5, NT5DC2, NUCKS1, NUCLEOLIN, NUDC,
NUDT1, NUDT16L1, NUDT21, NUDT3, NUF2, NUFIP2, NUMA1, NUP107, NUP153, NUP155, NUP188, NUP205, NUP210, NUP214, NUP37, NUP88, NUP93, NUP98, NXF1, OAT, OCIAD2, OFD1, OGT, OLA1, OPA1,
ORC2, ORC3, ORMDL3, OTOP2, OTUB1, OTUD4, OXA1L, OXCT1, OXSR1, P4HB, PABPC1, PABPC3, PABPC4, PABPN1, PACS1, PAEP, PAFAH1B1, PAFAH1B3, PAICS, PAIP2, PAK1, PAK1IP1, PAK4, PAK5, PALM2AKAP2,
PAPSS1, PARP1, PARP4, PARVA, PARVB, PASK, PAWR, PAXIP1, PBRM1, PC, PCBD1, PCBP1, PCBP2, PCBP3, PCCA, PCCB, PCDHA4, PCF11, PCID2, PCK2, PCLO, PCMT1, PCNA, PCNT, PCP4,
PCP4L1, PDCD1, PDCD6, PDCD6IP, PDE4D, PDE4DIP, PDHB, PDIA3, PDIA4, PDIA5, PDIA6, PDLIM7, PDXK, PEA15, PEBP1, PEF1, PELO, PELP1, PEX19, PFDN2, PFKL, PFKM, PFKP, PFN1, PFN2,
PGAM1, PGAM2, PGAM4, PGAM5, PGAP1, PGD, PGK1, PGM2, PHB1, PHB2, PHF5A, PHGDH, PHKA2, PHLDB2, PHLDB3, PHYHIP, PIAS1, PIAS2, PICALM, PIK3C2A, PIK3CA, PIK3CB, PIK3R1, PIK3R2, PIK3R3,
PIK3R4, PIP, PKLR, PKM, PKN2, PKP1, PKP2, PKP3, PLAUR, PLCB3, PLCG1, PLEC, PLK1, PLOD1, PLOD3, PLRG1, PLS3, PMM1, PNN, POF1B, POFUT2, POGZ, POLD1, POLDIP2, POLE,
POLE2, POLG, POLR1A, POLR1C, POLR2A, POLR2B, POLR2C, POLR2D, POLR2E, POLR2F, POLR2G, POLR2H, POLR2I, POLR2J, POLR2K, POLR2L, POLR3D, POLR3E, POM121, POTEE, POTEF, POTEH, POTEI, POTEJ, POU5F1,
PPA1, PPAN, PPFIA1, PPIA, PPIG, PPM1A, PPM1B, PPM1D, PPP1CA, PPP1CB, PPP1CC, PPP1R12A, PPP1R9B, PPP2CA, PPP2CB, PPP2R1A, PPP2R1B, PPP2R2B, PPP2R2D, PPP2R5E, PPP3CA, PPP3CB, PPP3R1, PPP4C, PPP6R3,
PQBP1, PRCC, PRDX1, PRDX2, PRDX3, PRDX4, PRDX6, PRH2, PRKAA1, PRKAG1, PRKAR1A, PRKAR1B, PRKAR2A, PRKAR2B, PRKCD, PRKCI, PRKCSH, PRKCZ, PRKD1, PRKDC, PRKG1, PRKN, PRKRA, PRMT1, PRMT5,
PRORP, PRP4K, PRPF19, PRPF3, PRPF31, PRPF38B, PRPF39, PRPF40A, PRPF6, PRPF8, PRPH, PRRC2C, PRSS1, PRXL2A, PSD4, PSG9, PSIP1, PSMA1, PSMA2, PSMA3, PSMA4, PSMA5, PSMA6, PSMA7, PSMB1,
PSMB2, PSMB3, PSMB4, PSMB5, PSMB6, PSMB7, PSMC1, PSMC2, PSMC3, PSMC4, PSMC5, PSMC6, PSMD1, PSMD11, PSMD12, PSMD13, PSMD2, PSMD3, PSMD6, PSME3, PSPC1, PSTPIP2, PTBP1, PTBP2, PTBP3,
PTCD3, PTGES3, PTGR3, PTK2, PTK2B, PTMA, PTPN11, PTPN4, PTPRCAP, PTS, PUF60, PUM1, PUM2, PURA, PUS1, PWP1, PXN, PYGB, PYGL, QDPR, QPCT, QPCTL, R3HCC1, RAB10, RAB11FIP5,
RAB13, RAB14, RAB15, RAB1A, RAB27A, RAB33B, RAB35, RAB39A, RAB3C, RAB3GAP2, RAB7A, RACGAP1, RACK1, RAD18, RAD21, RAD23A, RAD23B, RAD50, RAD52, RAE1, RAF1, RAI14, RALGAPA1, RALGAPA2, RALGAPB,
RALY, RAN, RANBP2, RANBP6, RANBP9, RANGAP1, RAP2A, RAP2B, RAP2C, RARS2, RASA1, RASSF1, RASSF5, RAVER1, RB1, RBBP4, RBBP5, RBBP6, RBBP7, RBBP8, RBM10, RBM12B, RBM14, RBM15, RBM15B,
RBM17, RBM22, RBM25, RBM28, RBM3, RBM34, RBM39, RBM4, RBM45, RBM4B, RBM7, RBMX, RBMXL2, RBSN, RCBTB1, RCC2, RCN2, RCOR1, RDX, RECQL4, RECQL5, RFC1, RFC2, RFC3, RFC4,
RFC5, RFX1, RFX5, RGS12, RHOT1, RHOT2, RIF1, RING1, RIOK1, RNF10, RNF130, RNF149, RNF17, RNF2, RNF32-DT, RNH1, RNMT, RNPS1, RO60, ROCK2, RPA1, RPA2, RPA3, RPAP2, RPF2,
RPL10, RPL10A, RPL10L, RPL11, RPL12, RPL13, RPL13A, RPL13AP3, RPL14, RPL15, RPL17, RPL18, RPL18A, RPL19, RPL21, RPL22, RPL23, RPL23A, RPL24, RPL26, RPL26L1, RPL27, RPL27A, RPL28, RPL29,
RPL3, RPL30, RPL31, RPL32, RPL34, RPL35, RPL35A, RPL36, RPL36A, RPL36AL, RPL37A, RPL38, RPL4, RPL5, RPL6, RPL7, RPL7A, RPL7L1, RPL8, RPLP0, RPLP0P6, RPLP1, RPLP2, RPN1, RPS10,
RPS10P5, RPS11, RPS12, RPS13, RPS14, RPS15A, RPS16, RPS17, RPS18, RPS19, RPS2, RPS20, RPS23, RPS24, RPS25, RPS26, RPS27, RPS27L, RPS28, RPS3, RPS3A, RPS4X, RPS4Y1, RPS5, RPS6,
RPS6KA4, RPS6KB2, RPS7, RPS8, RPS9, RPSA, RPTN, RRAS, RRBP1, RRP1, RRS1, RSL1D1, RSRC1, RTCB, RTRAF, RUVBL1, RUVBL2, RXRB, S100A11, S100A16, S100A2, S100A6, S100A7, S100A8, S100A9,
S1PR5, SACK1F, SACS, SAFB, SAFB2, SAG, SAMHD1, SARNP, SARS1, SARS2, SART1, SART3, SCAF8, SCD, SCIN, SCN1A, SCRIB, SCYL2, SDF4, SDHA, SDHAF2, SDHB, SEC13, SEC16A, SEC22B,
SEC23A, SEC23B, SEC24A, SEC24B, SEC24C, SEC31A, SEC31B, SEC61A1, SEH1L, SEM1, SENP3, SEPTIN2, SEPTIN7, SEPTIN9, SERBP1, SERPINA12, SERPINB13, SERPINB2, SERPINB3, SERPINB4, SERPINB9, SERPINH1, SERTAD4, SET, SETX,
SF3A1, SF3A2, SF3A3, SF3B1, SF3B2, SF3B3, SF3B4, SFI1, SFMBT1, SFN, SFPQ, SGO2, SGPL1, SH3BGRL2, SHBG, SHC1, SHMT1, SHMT2, SHOC2, SHROOM3, SIK2, SIN3A, SIRT1, SKA1, SKA2,
SKA3, SKP1, SLC16A1, SLC16A3, SLC25A1, SLC25A10, SLC25A13, SLC25A22, SLC25A3, SLC25A31, SLC25A4, SLC25A5, SLC25A6, SLC27A4, SLC2A1, SLC3A2, SLC4A5, SLC5A3, SLC7A9, SLK, SMAD2, SMAD4, SMARCA1, SMARCA2, SMARCA4,
SMARCA5, SMARCAD1, SMARCB1, SMARCC1, SMARCC2, SMARCD1, SMARCE1, SMC1A, SMC2, SMC3, SMC4, SMCHD1, SMN2, SMPD4, SMU1, SMURF1, SNAPC4, SNCA, SND1, SNRNP200, SNRNP27, SNRNP40, SNRNP70, SNRPA, SNRPA1,
SNRPB, SNRPB2, SNRPC, SNRPD1, SNRPD2, SNRPD3, SNRPE, SNRPF, SNRPG, SNUPN, SNW1, SNX12, SNX2, SOS1, SP1, SPAG17, SPATA24, SPATA7, SPECC1, SPECC1L, SPEN, SPG7, SPHK1, SPIN1, SPIN3,
SPOP, SPP1, SPTAN1, SPTBN1, SQOR, SQSTM1, SREK1, SRP14, SRP19, SRP54, SRP68, SRP72, SRP9, SRPK2, SRPX, SRRM1, SRRM2, SRRT, SRSF1, SRSF10, SRSF11, SRSF2, SRSF3, SRSF4, SRSF5,
SRSF6, SRSF7, SRSF9, SSB, SSBP1, SSR1, SSR4, SSRP1, SSUH2, ST13P4, STAB1, STAG1, STAG2, STAT1, STAT3, STAT6, STAU1, STBD1, STIP1, STK24, STK3, STK38, STK4, STMN2, STOML2,
STRAP, STRBP, STRN4, STT3A, STXBP1, SUCLA2, SUGP2, SUGT1, SULT1E1, SUMO1, SUMO2, SUMO3, SUN2, SUPT16H, SUPV3L1, SVIL, SVOPL, SYMPK, SYN2, SYNCRIP, SYNE1, SYNPO, TAB1, TAF12, TAF15,
TAF5L, TAF9, TAGLN2, TANC2, TAOK1, TAOK2, TARBP2, TARDBP, TARS1, TBC1D15, TBC1D2B, TBL1XR1, TBL2, TCERG1, TCF7L2, TCOF1, TCP1, TDRD3, TECR, TEFM, TENM3, TEX10, TF, TFG, TFRC,
TGFBR1, TGIF1, TGM1, TGM3, THAP1, THBS1, THOC1, THOC2, THOC6, THRAP3, TIA1, TIAL1, TIMM44, TIMM50, TK1, TKT, TLN1, TLN2, TM9SF1, TMA7, TMC1, TMED10, TMEM109, TMEM160, TMEM33,
TMLHE, TMOD3, TMPO, TMPRSS3, TMSB4X, TMT1A, TMX1, TNFAIP2, TNFSF11, TNK2, TNKS, TNPO1, TNPO2, TNRC6A, TNRC6B, TNXB, TOP1, TOPORS, TOX4, TP53, TP53BP2, TP63, TPI1, TPM1, TPM2,
TPPP, TPR, TPT1, TPX2, TRA2A, TRAF6, TRAP1, TRDMT1, TRIM21, TRIM23, TRIM25, TRIM28, TRIM29, TRIM41, TRIM45, TRIP12, TRIP13, TRMT10C, TRMT112, TRMT1L, TRRAP, TRUB1, TSG101, TSGA10, TSLIG3A,
TSLIG3B, TSPY1, TSPYL2, TSR1, TSR2, TTBK2, TTK, TTN, TTR, TUBA1A, TUBA1B, TUBA1C, TUBA3C, TUBA3E, TUBA4A, TUBA4B, TUBA8, TUBB, TUBB1, TUBB2A, TUBB2B, TUBB3, TUBB4A, TUBB4B, TUBB6,
TUBB8, TUBG1, TUBGCP2, TUBGCP3, TUBGCP4, TUFM, TUT1, TUT4, TWF1, TWF2, TXN, TXNL1, U2AF1, U2AF2, U2SURP, UACA, UBA1, UBA5, UBA52, UBAC2, UBB, UBC, UBD, UBE2E3, UBE2K,
UBE2L3, UBE2M, UBE2N, UBE2Q1, UBE2S, UBE2V1, UBE3B, UBL4A, UBN1, UBQLN4, UBR5, UBTF, UCHL1, UCHL5, UGDH, UMPS, UNC45A, UNC80, UPF1, UPF2, UQCRH, USO1, USP10, USP24, USP39,
USP48, USP9X, UTRN, VAMP2, VARS1, VARS2, VASP, VAT1, VAV2, VAV3, VCAM1, VCL, VCP, VDAC2, VIM, VPS33A, VPS33B, VPS35, VPS36, VPS45, VPS51, VPS52, VPS53, VPS54, VRK1,
VSIG8, VTN, WAPL, WARS1, WBP2, WBP4, WDFY3, WDR1, WDR11, WDR18, WDR33, WDR45B, WDR48, WDR5, WDR6, WDR62, WDR77, WEE1, WIZ, WNK4, WRN, WRNIP1, XPNPEP3, XPO5, XPO6,
XPOT, XRCC5, XRCC6, XRN2, YAE1, YBX1, YBX3, YEATS4, YES1, YJU2B, YLPM1, YTHDC2, YTHDF2, YWHAB, YWHAE, YWHAG, YWHAH, YWHAQ, YWHAZ, YY1, ZBED4, ZBTB16, ZBTB4, ZBTB7A, ZBTB7C,
ZBTB9, ZC3H11A, ZC3H4, ZC3HAV1, ZC3HAV1L, ZC3HC1, ZCCHC10, ZCCHC8, ZDHHC17, ZMPSTE24, ZNF148, ZNF16, ZNF207, ZNF24, ZNF281, ZNF300, ZNF326, ZNF510, ZNF516, ZNF638, ZNF676, ZNFX1, ZRANB2
